Guide to Pharmacology Chemical Ligands of Receptors
Organism: Homo sapiens
Source: Harmonizome
Chemical ligand-receptor interactions curated by experts

compound 2g [PMID:19309152]: HCAR2
L-362 823: SSTR3
MNI-137: GRM2, GRM3
NPY-(16-36) (pig): NPY2R
S36057: MCHR1
SKF-83556: DRD1, DRD5
SKF-105494: AVPR2
midazolam: ADRA1B, TRHR
(-)-adrenaline: ADRA1A, ADRA1B, ADRA1D, ADRA2A, ADRB2
  A catecholamine in which the aminoethyl side-chain is hydroxy-substituted at C-1 and methylated on nitrogen. (Chemical Entities of Biological Interest Ontology, CHEBI_33568)
piperine: TRPV1
  A N-acylpiperidine that is piperidine substituted by a (1E,3E)-1-(1,3-benzodioxol-5-yl)-5-oxopenta-1,3-dien-5-yl group at the nitrogen atom. It is an alkaloid isolated from the plant Piper nigrum. (Chemical Entities of Biological Interest Ontology, CHEBI_28821)
mirabegron: ADRB1, ADRB2, ADRB3
SC-50998: CCKAR
histrelin: GNRHR
(+)-WAY 100135: HTR1B, HTR1D
diclofenac: ASIC3, PPARG, PTGS1, PTGS2
  A monocarboxylic acid consisting of phenylacetic acid having a (2,6-dichlorophenyl)amino group at the 2-position. (Chemical Entities of Biological Interest Ontology, CHEBI_47381)
MS417: BRD4
  A member of the class of thienotriazolodiazepines that is the methyl ester of [(6S)-4-(4-chlorophenyl)-2,3,9-trimethyl-6H-thieno[3,2-f][1,2,4]triazolo[4,3-a][1,4]diazepin-6-yl]acetic acid. A bromodomain and extra-terminal domain (BET)-specific inhibitor that belongs to a group of thienodiazepine-based compounds (Chemical Entities of Biological Interest Ontology, CHEBI_83406)
tetrabenazine: SLC18A1, SLC18A2
galantamine: ACHE
G15: GPER1
ketotifen: HRH1
propylthiouracil: TPO
1-allyl-2-[3-(isopropylamino)propoxy]-9H-carbazole: FDFT1
tranexamic acid: PLG
L-363 377: SSTR2
digoxin: ATP1A1
  Digitoxin beta-hydroxylated at C-12. A cardiac glycoside extracted from the foxglove plant, Digitalis lanata, it is used to control ventricular rate in atrial fibrillation and in the management of congestive heart failure with atrial fibrillation, but the margin between toxic and therapeutic doses is small. (Chemical Entities of Biological Interest Ontology, CHEBI_4551)
nilotinib: ABL1
methadone: OPRM1
  A ketone that is heptan-3-one substituted by a dimethylamino group at position 6 and two phenyl groups at position 4. (Chemical Entities of Biological Interest Ontology, CHEBI_6807)
ONO-AE1-329: PTGER2, PTGER3, PTGER4
palonosetron: HTR3A
(-)-methadone: OPRD1, OPRK1, OPRM1
  A ketone that is heptan-3-one substituted by a dimethylamino group at position 6 and two phenyl groups at position 4. (Chemical Entities of Biological Interest Ontology, CHEBI_6807)
